Organism: Homo sapiens
Source: Harmonizome dataset DisGeNET Gene-Disease Associations
Set type: disease
Association: gene-disease associations curated from genetic association studies
Measurement: genetic association by data aggregation from genome-wide association and other genetic association studies

Genes (83):
ACTB, AGER, AOC2, AOC3, APOE, APP, BCL2, CAPN3, CCR2, CD34, CD36, CD38, CD47, CHMP1B, CST3, DCD, DCTN4, DES, DNAJB6, EMD, EPHB2, FOXP3, FYCO1, GNE, GSN,
GTF2H1, H1-0, HK1, HLA-C, HLA-DQA1, HLA-DRB1, HLA-DRB3, HMGB1, ICOSLG, IFNG, IL1B, IL6, KDELR1, KHDRBS1, KLRG1, KRT20, LILRB1, LMNA, LOC102723996, MAP1LC3A, MAPK1, MAPT, MLF1, MMP1, MMP9,
MOK, MS4A1, MSTN, NFAT5, NR3C1, NT5C1A, NUP62, OPTN, PABPC1, PLAAT4, PMP22, POLG, PSMB10, PSME1, PTPRC, RBM45, RIGI, ROBO3, RRM2B, SDC1, SQSTM1, SYNM, TARDBP, TGFB1, THBS1,
TIMP1, TNFRSF12A, TRIM21, TTR, TWNK, UBB, UCN2, VCP

Gene list: Inclusion Body Myositis (Disorder)
Link: https://www.disgenet.org/browser/0/1/0/C0238190
